# alcohol dehydrogenase [NAD(P)+] activity

Organism: Bos taurus
Source: Gene Ontology annotations
Aspect: molecular function
Evidence codes: IEA electronic annotation

Catalysis of the reaction: an alcohol + NAD(P)+ = an aldehyde or ketone + NAD(P)H + H+.

Genes annotated directly (3):
- CBR1 (carbonyl reductase 1): enables, IEA
- CBR3 (carbonyl reductase 3): enables, IEA
- MGC127133 (20-beta-hydroxysteroid dehydrogenase-like): enables, IEA

Further genes annotated to more specific terms (38):
20ALPHA-HSD, A0A3Q1NIN1, ADH1C, ADH4, ADH5, ADH6, ADH7, ADHFE1, AKR1A1, AKR1B1, AKR1B10, AKR1C3, AKR1C4, AKR1D1, CBR2, DCXR, DHRS3, DHRS4, DHRS7, DHRS7C, DHRS9, HSD17B10, HSD17B6, KCNAB1, KCNAB2,
LOC132342107, LOC506594, RDH10, RDH11, RDH12, RDH13, RDH14, RDH16, RDH5, RDH8, SDR16C5, SDR9C7, SORD

Identifier: GO:0018455
Parent terms: is a oxidoreductase activity, acting on the CH-OH group of donors, NAD or NADP as acceptor
Child terms with annotated genes: alcohol dehydrogenase (NAD+) activity (20); alcohol dehydrogenase (NADP+) activity (25)
